Organism: Homo sapiens
Source: Rat Genome Database disease ontology annotations
Evidence codes: IAGP association of genotype and phenotype

Genes annotated directly (1):
- GINS3 (GINS complex subunit 3): IAGP from ClinVar; IAGP from OMIM

Disease: Meier-Gorlin syndrome 9
A Meier-Gorlin syndrome that is characterized by short stature, microtia, and patellar hypoplasia or absence and that has material basis in homozygous or compound heterozygous mutation in the GINS3 gene on chromosome 16q21.
Identifier: DOID:0051069
Synonyms: MGORS9
Parent terms: is a autosomal recessive disease; is a Meier-Gorlin syndrome
